# diastolic heart failure

Organism: Rattus norvegicus
Source: Rat Genome Database disease ontology annotations
Evidence codes: IAGP association of genotype and phenotype; IMP mutant phenotype; ISO sequence orthology

Heart failure caused by abnormal myocardial relaxation during DIASTOLE leading to defective cardiac filling.

Genes annotated directly (35):
- Ace (angiotensin I converting enzyme): severity, ISO PMID:19752885 | susceptibility, ISO PMID:19021695 | treatment, IMP PMID:14757777
- Adra1d (adrenoceptor alpha 1D): ISO from CTD PMID:29556499
- Akip1 (A-kinase interacting protein 1): ISO from CTD PMID:29556499
- Alox15 (arachidonate 15-lipoxygenase): ISO from CTD PMID:29556499
- Ankrd23 (ankyrin repeat domain 23): ISO from CTD PMID:29556499
- Apln (apelin): ISO from CTD PMID:29556499
- Cdc25b (cell division cycle 25B): ISO from CTD PMID:29556499
- Col4a1 (collagen type IV alpha 1 chain): ISO from CTD PMID:29556499
- Col6a1 (collagen type VI alpha 1 chain): ISO from CTD PMID:29556499
- Col8a1 (collagen type VIII alpha 1 chain): ISO from CTD PMID:29556499
- Creg1 (cellular repressor of E1A-stimulated genes 1): ISO from CTD PMID:29556499
- Cyrib (CYFIP related Rac1 interactor B): ISO from CTD PMID:29556499
- Elk3 (ETS transcription factor ELK3): ISO from CTD PMID:29556499
- Epn3 (epsin 3): ISO from CTD PMID:29556499
- Fhl1 (four and a half LIM domains 1): ISO from CTD PMID:29556499
- Fibin (fin bud initiation factor homolog): ISO from CTD PMID:29556499
- Fxyd3 (FXYD domain-containing ion transport regulator 3): ISO from CTD PMID:29556499
- Hamp (hepcidin antimicrobial peptide): ISO from CTD PMID:29556499
- Kank2 (KN motif and ankyrin repeat domains 2): ISO from CTD PMID:29556499
- Klf9 (KLF transcription factor 9): ISO from CTD PMID:29556499
- Lepr (leptin receptor): treatment, IAGP PMID:33568522
- Ms4a6a (membrane spanning 4-domains A6A): ISO from CTD PMID:29556499
- Myh6 (myosin heavy chain 6): ISO from CTD PMID:29556499
- Myh7 (myosin heavy chain 7): ISO from CTD PMID:29556499
- Nppa (natriuretic peptide A): ISO from CTD PMID:29556499
- Nupr1 (nuclear protein 1, transcriptional regulator): ISO from CTD PMID:29556499
- Pik3ip1 (phosphoinositide-3-kinase interacting protein 1): ISO from CTD PMID:29556499
- Plxnd1 (plexin D1): ISO from CTD PMID:29556499
- Ptp4a2 (protein tyrosine phosphatase 4A2): ISO from CTD PMID:29556499
- Ptpn3 (protein tyrosine phosphatase, non-receptor type 3): ISO from CTD PMID:29556499
- Sfrp1 (secreted frizzled-related protein 1): ISO from CTD PMID:29556499
- Sipa1l1 (signal-induced proliferation-associated 1 like 1): ISO from CTD PMID:29556499
- Trdn (triadin): ISO from CTD PMID:29556499
- Wdr45 (WD repeat domain 45): ISO from CTD PMID:29556499
- Zfp532 (zinc finger protein 532): ISO from CTD PMID:29556499

Identifier: DOID:9775
Synonyms: Diastolic Heart Failures
Parent terms: is a congestive heart failure
